# OTOG

Organism: Homo sapiens
Source: miEAA, miRTarBase mature

microRNAs (10):
hsa-miR-7152-5p, hsa-miR-3140-5p, hsa-miR-501-5p, hsa-miR-378a-5p, hsa-miR-1200, hsa-miR-3074-5p, hsa-miR-183-3p, hsa-miR-3124-3p, hsa-miR-500a-5p, hsa-miR-4680-3p
